GO term: regulation of ubiquitin-dependent protein catabolic process
Species: Bos taurus
Database: Gene Ontology annotations
Description: Any process that modulates the frequency, rate or extent of ubiquitin-dependent protein catabolic process.
Identifier: GO:2000058
Synonyms: regulation of protein ubiquitination during ubiquitin-dependent protein breakdown; regulation of protein ubiquitination during ubiquitin-dependent protein catabolism; regulation of protein ubiquitination during ubiquitin-dependent protein degradation; regulation of protein ubiquitinylation during ubiquitin-dependent protein catabolic process; regulation of protein ubiquitinylation during ubiquitin-dependent protein catabolism; regulation of protein ubiquitylation during ubiquitin-dependent protein catabolic process
Parent terms: is a regulation of protein catabolic process
Regulates: regulates ubiquitin-dependent protein catabolic process
Child terms with annotated genes: regulation of proteasomal ubiquitin-dependent protein catabolic process (72); negative regulation of ubiquitin-dependent protein catabolic process (33); positive regulation of ubiquitin-dependent protein catabolic process (49)
Aspect: biological process
Evidence codes: IBA biological aspect of ancestor; IEA electronic annotation

Genes annotated directly (1):
- NUB1 (negative regulator of ubiquitin like proteins 1): involved in, IBA

Genes annotated directly: involved in, IEA (4):
PTK2B L3MBTL3 LATS1 L3MBTL1

Further genes annotated to more specific terms (84):
AKT1, ARAF, AXIN2, BAG5, BAG6, BCAP29, CAMLG, CBX4, CCDC22, CCDC6, CDC20, CDC20B, CLU, COMMD1, CSNK1D, CSNK2A2, CSNK2B, DDA1, DDRGK1, DET1, DMWD, DVL1, F1MWI1, FBXW7, FBXW8,
FHIT, FOXF2, GABARAP, GIPC1, GLMN, GNA12, GSK3A, GSK3B, HIPK2, HSP90AB1, HSPA1A, KAT2A, KAT2B, LAPTM5, LOC100139549, LRRK2, MAP1A, MDM2, MGC137055, MTOR, N4BP1, NKD2, NOP53, OGT, PAQR3,
PIAS1, PLK1, PML, PRICKLE1, PRMT6, PSMD10, RACK1, RNF139, RPL11, RPL23, RYBP, SET, SGTA, SH3RF2, SIRT1, SIRT2, SIRT6, SOCS4, SOCS5, STYX, TAF9, TGFB1I1, TRIB2, TRIB3, TRIM39,
TTC36, UBQLN4, UBXN1, UCHL5, USP38, USP5, VCP, WAC, XPO1
